Organism: Homo sapiens
Source: CellMarker 2.0
Tissue: Pluripotent stem cell
Condition: Glioblastoma

Marker genes (1):
- PROM1 (prominin 1): reported as CD133; review (PMID 34740765)

Cell type: Cancer stem cell, Pluripotent stem cell, Glioblastoma
Papers: Smart biomaterials to enhance the efficiency of immunotherapy in glioblastoma: State of the art and future perspectives. Advanced drug delivery reviews 2021 (PMID 34740765)
